Arginase (ARG)
Therapeutic Target Database, clinical trial target

Gene: ARG1; ARG2
Synonyms: L-arginase; Canavanase; Arginine transamidinase; Arginine amidinase
Function: Arginase I functions in the urea cycle, and is located primarily in the cytoplasm of hepatocytes (liver cells); Arginase II, implicated in the regulation of intracellular arginine/ornithine levels is located in mitochondria of several tissues in the body, with most abundance in the kidney and prostate.

Drugs by highest clinical status
Phase 1/2: BCT-100 (modulator); INCB01158 (inhibitor)
